Organism: Mus musculus
Source: Enrichr library Allen Brain Atlas
Set type: genes expressed above or below the brain average in a brain structure
Resource: http://www.brain-map.org/

Up-regulated or higher (301):
Abcc10, ACSM2A, Adamts2, Adnp, Adora3, Aida, Ankrd16, Apln, Apoh, Appl2, Aqp2, Arhgap36, Arhgef19, Arl10, Atp2a3, Atp6v1b1, Baz2b, Bcas1, Begain, Brms1, C11ORF74, C14ORF93, C17ORF99, C1ORF112, C1ORF21,
C21ORF2, C3ar1, C3ORF14, C5ORF22, C6ORF136, Ca7, Calb2, Calcb, Casq2, Cbln1, Ccdc6, CCT8L2, Cd209b, Cd300a, Cdx4, Cep290, Cep295nl, Cep76, Cfap184, Chd7, Chst8, Cited1, Clcn6, Cldn17, Col18a1,
Coxfa4l2, Cpm, Cpvl, Crygb, Crygn, Ctnnal1, Cxxc4, Cyb5r2, Cyp20a1, Dennd1b, Dhtkd1, Dnajc12, Drd5, Ednra, En1, En2, Enam, Entpd1, Epc2, Ephb1, Erh, Errfi1, Exph5, Fabp2, Fam107a,
Fchsd1, Fchsd2, Fen1, Fgf7, Fhit, Fmod, Foxp3, Gabrq, Gata3, Gdf3, Gdpd2, Ggh, Gigyf2, Gja5, Gjb5, Gjd3, Gjd4, Gng13, Gpld1, Gpr39, Gpr63, Gpr68, Gpsm1, Grid2, Gsc,
Hbegf, Hbp1, Hdac7, Hey2, Hibch, Higd1a, Hjv, Hmgxb4, Htra4, Icmt, Igdcc4, Igsf10, Il10ra, Il1rl1, Irx3, Irx4, Itga9, Itih5, Jmjd6, Kcnk5, Kctd10, Kirrel1, Klhl1, Klk10, Krt26,
Krt39, Krt40, Krt79, L1cam, Lilrb4a, Lmx1b, LOC100129924, LOC100507656, Lpcat2, Ltbp1, Mab21l1, Magee2, Map7d3, Mcm5, Mcoln3, Mecp2, Mex3c, Mgat4c, Mipol1, Mms22l, Mrap2, Msto1, Mustn1, Myh7, Myl9,
Ncam1, Neurod1, Neurod4, Nfe2l3, Nhlrc3, Nkain4, Nop14, Npnt, Nsun3, Nsun4, Nup210l, Oas2, Oprm1, OR1I1, Or2ag1, Or51i1, Or5ar1, Orai3, P2ry13, Pard3b, Parp12, Pbx3, Pcdhb3, Pcdhgc4, Pcp2,
Pcsk1, Pcyt2, Pdzk1, Phldb1, Phtf1, Pkmyt1, Plin5, Plpp4, Pnck, Pof1b, Polg2, Ppl, Ppp1r3g, Ppp2r5b, Prdx1, Prkg1, Prr5l, Ptger2, Pthlh, Ptov1, Ptprc, Pth, Pxk, Rab9b, Rac3,
Ranbp6, Rars2, Rbm8a, Rbms3, Rere, Rerg, Rhbdl2, Rhobtb1, Rimklb, Rnd3, Rnf5, Rpgrip1l, Rps18, Rps20, RPS4Y1, Rundc3b, Rwdd2a, S100a1, S100a3, S1pr2, S1pr3, Sall2, Samd4, Sarnp, Sat1,
Scamp1, Scrg1, Sdf2, Sf3b4, Slc1a6, Slc22a4, Slc25a18, Slc2a10, Slc7a6os, Slc9a3, Smarcal1, Smyd5, Socs4, Sparc, Spats1, Spats2l, Spdef, Spr, Sqle, Srgap1, Srpra, St6galnac1, Stac, Stag2, Stc2,
Stk17b, Svep1, Syt4, Tapbp, Tbc1d15, Me1, Tcf7l1, Timp4, Tjp2, Tmem132c, Tmem150b, Tmem91, Tmx1, Tmx3, Tmx4, Tnni3, Top1mt, Tpbg, Treml1, Trhr, Trim14, Trpc3, Tsks, Tspo2, Ttll5,
Tube1, Ubd, Ube3d, Ufd1, Unc45b, Upk2, Vat1, Vma12, Vsx1, Vtn, Wdr41, Wdr54, Wdr59, Wnk4, Wtap, Xaf1, Zbtb44, Zcchc4, Zfp219, Zfp74, Zmat1, Zmym1, ZNF449, ZNF483, ZNF773,
Zp2

Down-regulated or lower (300):
Ccdc78, Cmpk1, Dytn, C14ORF39, Lyplal1, Bcl3, Cyb561d2, Smtnl2, Pgpep1l, Poglut2, Foxg1, Ccdc182, Ramp1, Pold1, Cimap1c, Ccnj, Cryba4, Ciao3, Gp6, Mlana, OR2T8, Ppih, Ankrd28, Crabp2, Dapl1,
Nudt6, Lypd4, Marco, Rnf2, Wfdc5, Clcc1, Mtmr10, Timm22, T, Nck2, Aknad1, Cd5l, Tnfsf8, Cspp1, Cxcl10, Mypn, Utp4, Alkbh3, Tmem121, Rnf135, Eif4enif1, Btk, Stard6, Cenpo, Tsga13,
Sds, Slc4a1, Ptgs2, Rpap3, Cd300lg, Pus10, Setdb2, Adra2b, Or2t6, Limk1, Zc3h10, Emilin3, Rd3, Gask1a, Fbxw4, C20ORF141, Emp3, Rcc1l, Morn3, Bach2, Slc25a35, Ercc8, C9ORF131, Vkorc1, Actl6a,
Wwp2, Pik3r4, Xkr9, Socs6, Xkr5, Magt1, Galnt4, Spmap2, Mzf1, Tapbpl, Lypd3, Cish, Cyth2, Gata5, SLCO6A1, Rhoc, Rpp21, Rpl30, Pprc1, Or56a3, Thsd4, Prelid2, Itih1, Cadm2, Rps6ka2,
Or6f1, Cetn3, Ttll10, Slc25a47, Kprp, Ttc38, Or8d4, Plpp2, Plac1, Wdr74, Rfx3, Rnf186, Lss, Upk3b, Acot8, Mical1, Il34, Ccnb2, Syce3, Il4, Krtcap2, Lyzl4, Kcnh6, Cct6b, Mapk1ip1l,
Arsj, Adam17, Gata6, Nectin2, Tmem161b, Tmem54, Arl6, Clcnkb, Angel2, Stxbp2, Nek5, Dpyd, Ctla4, Mtif2, Nek8, Ceacam19, Spef1, Bbox1, Gsx1, CYP3A5, Slc25a32, Krt28, Tmem62, Tgm6, Ugt3a1,
Coq8b, Aldh3b1, Pnliprp1, C12ORF60, Mier2, Cyp17a1, Fancb, Dcx, Ifi35, Dnaja4, Tlr9, Meig1, RSPH3, OR4C45, Cdrt4, Fzd2, Gpr179, Nfatc1, Slc2a9, Tiparp, Impg1, Nkain2, Sult1c2, Dedd2, C10ORF62,
Fars2, Prpsap1, Tent5b, Galc, Kcnk7, Poc1a, Clrn3, Grhl2, Sall3, Csgalnact1, Eif2s1, Ripk3, Agr2, Smyd1, Wdr86, Slc1a5, Ccdc27, Artn, Aldh1b1, C10ORF11, Or4m1, Tnfsf15, COMMD3-BMI1, Ppp1ca, Parp9,
Tmem232, Eef1b2, Tmem38b, Anxa13, Phox2a, Iqcg, Gas2l1, Klhl34, Slc26a2, Abcb4, Flrt1, Asnsd1, Zw10, Krt17, F13a1, Uggt2, Ahsg, Mia2, Trim27, Zfp263, Gemin5, Lsm10, Il12rb1, Peli1, Syt5,
Entpd5, Mos, Qprt, Mcm8, Mcm2, Ndufa7, Sspn, Ccdc134, Enpp3, ZNF395, Ifit1bl2, Hebp2, Hsf2, Pudp, Bend3, Cd46, Dcp1b, Vwa3a, Cep70, Mrps23, Fam81b, Dscam, Lig4, Shmt1, C22ORF23,
Pla1a, Ube2t, Pigv, Utp18, Scarf2, Efcab7, Riok1, Aldh1a3, Sectm1b, Ctss, Sim1, Prph2, Musk, Fermt2, Itga1, Or10q1, Pkp4, Cop1, Il7r, Slc7a7, Fcf1, Ltf, Cxcl5, Gpr4, Prrx1,
Mettl22, Prox1, Tfap2d, Odam, Apcs, Clec4g, Hacd4, Ccdc180, Mkrn1, Azin1, Pik3c2a, Tmem183a, Frmpd2, Casp8ap2, Bhlhe23, Exosc2, C1ORF85, Fam53a, Mageb5, Vps54, Scn7a, Gfra3, Hsd17b14, Irf6, Chek2

Set: Parabrachial nucleus, lateral division, external lateral part
